# inositol diphosphate pentakisphosphate diphosphatase activity

Organism: Canis lupus familiaris
Source: Gene Ontology annotations
Aspect: molecular function
Evidence codes: IEA electronic annotation

Catalysis of the reaction: diphospho-1D-myo-inositol pentakisphosphate + H2O = 1D-myo-inositol hexakisphosphate + phosphate.

Genes annotated directly (1):
- NUDT3 (nudix hydrolase 3): enables, IEA

Further genes annotated to more specific terms (1):
- NUDT4 (nudix hydrolase 4)

Identifier: GO:0052842
Parent terms: is a diphosphoinositol-polyphosphate diphosphatase activity
Child terms with annotated genes: inositol-5-diphosphate-1,2,3,4,6-pentakisphosphate diphosphatase activity (2)
